microRNA set: positive regulation of apoptotic cell clearance (GO:2000427)
Species: Mus musculus
Database: miEAA, GO Annotations indirect mature

microRNAs (6):
- mmu-miR-122-5p
- mmu-miR-3067-5p
- mmu-miR-33-5p
- mmu-miR-3470b
- mmu-miR-582-3p
- mmu-miR-692
